Organism: Homo sapiens
Source: miEAA, TransmiR Transcription factors precursor

microRNAs (2):
hsa-mir-4485, hsa-mir-12136

microRNA set: DR1
